Disease: Waardenburg syndrome type 1
Species: Rattus norvegicus
Database: Alliance of Genome Resources disease annotations
Description: A Waardenburg syndrome characterized by autosomal dominant inheritance of congenital deafness; pigmentation anomalies of eyes, hair, and skin; and dystopia canthorum that has material basis in heterozygous mutation in the PAX3 gene on chromosome 2q36.
Identifier: DOID:0110948
Synonyms: Waardenburg's syndrome type 1; Waardenburg syndrome type I; Waardenburg syndrome with dystopia canthorum; WS1
Parent terms: is a Waardenburg syndrome
Evidence codes: IEA electronic annotation

Associated genes (2):
- Mitf (melanocyte inducing transcription factor): implicated via orthology, IEA based on Mitf (Mmu)
- Pax3 (paired box 3): implicated via orthology, IEA based on PAX3 (Hsa), Pax3 (Mmu)
